Organism: Mus musculus
Source: DoRothEA, low-confidence levels D and E
Confidence scale: A (highest, curated) to E (lowest, predicted from motifs or co-expression)

Confidence E, positive mode of regulation (497):
Abhd14b Acrv1 Actr1a Actr2 Adamtsl5 Adgrb1 Adgrb2 Aen Afap1l2 Agpat3 Agtpbp1 Agxt AK157302 Akap12 Akap19 Akt3 Alas1 Aldh3b1 Alg9 Amhr2 Ampd2 Ankhd1 Ankrd9 Anks6 Aplf
Apoa4 Apobec3 Apoo Arfrp1 Arih2 Arnt2 Artn Asap1 Asb3 Asb4 Atp11b Atp13a2 Atrip Bbs9 BC028528 BC061212 BC080695 Bcr Bcs1l Bdh1 Bean1 Birc7 Borcs7 Bscl2 Bst1
Btbd19 C130073F10Rik C87414 C87499 C87977 Ca14 Calca Card6 Castor1 Catsperh Ccdc180 Ccdc85c Ccdc88a Ccer1 Ccr3 Ccr5 Cd27 Cd274 Cdca5 Cdh6 Cdk10 Cecr2 Cep164 Ces4a Ces5a
Cfap68 Chchd1 Chd1l Chd5 Cib1 Clcnka Clcnkb Clptm1l Clstn3 Cnih1 Cntn6 Coa6 Col4a3 Coro2a Coro7 Cpne5 Cs Csl Csmd2 Ctsz Cyb561a3 Cyp11a1 Cyp3a11 Cyp3a13 Cyp3a16
Cyp3a25 Cyp3a41a Cyp3a41b Cyp3a44 Cyp3a57 Cyp3a59 Cyp4b1 D630003M21Rik Dcun1d4 Ddx54 Defb15 Defb21 Defb22 Defb34 Dennd2b Depdc5 Dhrs13 Dio1 Dld Dlgap4 Dnah9 Dnajc15 Dnajc9 Dnhd1 Dock10
Dpf3 Dus1l Dynlt4 Dysf Ect2 Edc4 Elk4 Enah Ephb2 Eps8l2 Epx Ergic1 Evc2 Extl1 Fads3 Fads6 Fam204a Fam50b Fap Fastkd1 Fbxo41 Fdxacb1 Fggy Fhl2 Fkbp2
Fkbp5 Ftcd Galc Gcn1 Ggt1 Gmeb2 Gng3 Got2 Gpc2 Gpr27 Gpr52 Gpr63 Gpr75 Grip2 Gtf2f1 Gtf3c1 Gtse1 H1f4 Hmgcr Homer2 Homer3 Hps4 Htatip2 Icam2 Igf1r
Igfn1 Immt Iqcg Isca1 Itih1 Itm2b Jakmip3 Kcng4 Kcnj12 Kcnj14 Kcnj16 Kcnk18 Kcnk7 Kdelr1 Kdm6a Klhl35 Klrd1 Krt10 Krt24 Krt78 Ldlr Lims2 Lipe Loxhd1 Lrrc23
Lrrc32 Lrrc4c Lsp1 Mad2l2 Maged2 Map1lc3b Map3k11 Mapk13 Maskbp3 Matn2 Mdn1 Med26 Megf11 Mib1 Mif Mks1 Mlxipl Mmachc Mmd Mnmip1 Mov10 Mpped2 Mrgpra1 Mrgpra2a Mrgpra2b
Mrgpra3 Mrgpra4 Mrgpra6 Mrgpra9 Mrgprb1 Mrgprb2 Mrgprb3 Mrgprb4 Mrgprb5 Mrgprb8 Mrgprx1 Mrgprx2 Mrpl42 Mrps18a Mta1 Mtbp Mtfr1l Mtmr9 Myh11 Mylk4 Myo15a Myo5b Naalad2 Nadk Naxd
Ncoa7 Ndrg1 Ndst2 Ndufa9 Ndufaf8 Neurod6 Nf2 Ninj2 Nmnat3 Nnmt Nostrin Nr2e1 Ntf3 Ntmt1 Nxf1 Odad1 Oog1 Oog2 Oog3 Oog4 Or10a4 Or10h1 Or10h1b Or10h5 Or1d2
Or2b11 Or4e2 Or4f15 Or52b2 Or6c1 Or6c1b Or7c70 Or7d10 Or7d11 Or7d9 Or8g17 Or8g18 Or8g19 Or8g20 Or8g21 Or8g22 Or8g23 Or8g26 Or8g27 Or8g28 Or8g30 Or8g32 Or8g34 Otub2 Parvb
Pax6 Pcdha11 Pcdha4 Pcdhga8 Pcgf1 Pcyt1a Pdcd5 Pde4dip Pde8a Pex11a Pex11b Pfkfb2 Plec Plekhg5 Plekhm1 Pmepa1 Pnisr Pnlip Pnpla6 Polr2b Pou5f2 Pqbp1 Pramel1 Pramel11 Pramel12
Pramel13 Pramel14 Pramel15 Pramel16 Pramel17 Pramel39-ps Pramel4 Pramel48 Pramel5 Pramel52-ps Pramel55 Pramel6 Pramel7 Prcd Prdm15 Prex1 Prkar1a Prob1 Proser1 Prr12 Prrg3 Prss16 Ptk2 Ptpn3 Rag2
Rasal3 Rb1cc1 Rbp1 Rbpms2 Rfc1 Ric8a Rin3 Riok1 Ripk3 Rita1 Rnf31 Rnf40 Rph3a Rps9 Rsph9 Rtl9 Rxylt1 Sack1e Sacs Samd7 Sars2 Scgb1a1 Sdc3 Sdhc Sec14l3
Septin3 Sesn2 Set Sfxn2 Sfxn3 Sh2d3c Sh2d4b Shmt1 Shprh Shroom4 Siah1a Siah1b Sirt5 Slc22a23 Slc22a6 Slc22a8 Slc25a35 Slc25a37 Slc25a53 Slc30a6 Slc41a1 Slc43a3 Slc4a5 Slc9a1 Smad6
Smarca5 Sncb Socs2 Spn Spock2 Spsb4 Sptb Srcap Srpk1 Ss18 Sucla2 Sufu Sulf1 Sult2a1 Sult2a2 Sult2a3 Sult2a4 Sult2a5 Sult2a6 Sult2a7 Sult2a8 Tagln2 Tamalin Tanc2 Tdrd3
Tepsin Tfdp2 Tgfbrap1 Tgm4 Thbs3 Them5 Timm17b Timm21 Timp2 Tle6 Tm6sf1 Tmcc1 Tmco4 Tmco6 Tmem106a Tmem119 Tmem17 Tmem204 Tmem25 Tnfaip2 Tnfrsf8 Tns3 Tomm40l Tprn Trim41
Trim66 Trio Triobp Trmt112 Ttf2 Ttll7 Tubb5 Tubgcp6 U2surp Uba1 Ube2i Ubl3 Ufl1 Ugt1a1 Upb1 Upk2 Uqcc1 Usp35 Uvrag Vcp Vipr1 Vsig4 Wars2 Washc5 Wbp1l
Wdr38 Wdr90 Wnt2b Xlr5a Xlr5b Xlr5c Xpo7 Yif1b Zfp11 Zfp142 Zfp174 Zfp329 Zfp771 Zfp787 Zfp831 Zfp839 Zfpl1 Zfy1 Zfy2 Zgpat Zmym2 Zng1

Transcription factor: Nr1i3 (nuclear receptor subfamily 1, group I, member 3)
